PRKG2 (protein kinase cGMP-dependent 2)
Homo sapiens, KEA3, ARCHS4.coexp library

Content: genes co-expressed with the kinase across public RNA-seq samples

Co-expressed genes (300):
TMEM121, DYNLT5, L3HYPDH, NFE2, RPL21P111, PARP15, RPS6P25, CD164, IGHD7-27, RAB14, RPS3AP25, IMPACT, EGFL7, RPL7P15, ASB3, PRSS57, MEP1B, PROM1, STK32B, RPL7P23, TRDD2, TRDD1, SLC39A3, NTAN1P3, MEIG1,
MAS1LP2, RPS3AP53, RPL5P1, RPL15P3, ST8SIA6, NPM1P6, RPL7AP66, IGHD1-26, UBDP1, IGHD1OR15-1A, RPL12P16, TSPY21P, RPS3AP47, LRRC70, RPL5P23, SMIM24, DHFR2, SLC35A3, ALCAM, IGHVIII-22-2, RPL9P8, TOPAZ1, IGHD6-6, GUCY1B1, ELOCP9,
IGHV1OR16-2, IGHD5-5, GXYLT1P1, EIF3E, RPS7P10, MYCT1, KRTAP10-7, MROH2B, B4GALT6, ANGPT1, RPL5P9, RPS4XP22, RPS2P7, NAALADL1, CNTRL, KLHL9, MYO15A, IGHD4-11, RPL7P10, RPL23AP2, RPS3AP26, ZNF257, MED12L, ACOT11, SETDB2,
GDPD1, TMX1, RPL5P29, MPL, CCDC125, NACA3P, PATE4, MSRB3, IGHD5-24, RPS3AP43, ZNF333, ATG3, HOXA10, ZFP36L2, HNF4G, TUSC1, IGHVIII-25-1, MEIS1, IGHD1-7, RO60, HLTF, RPS3AP40, IGHD3OR15-3B, RPS27AP1, RPL5P4,
ZNF662, RPL13AP25, RPL7P47, RPL12P10, HTN3, SNX15, OR11H3P, RPL7P33, RPL7AP30, IQGAP2, SSBP2, CYTL1, IGHD4-4, RPL26P35, MYB, RPS26P3, RPS4XP9, TNFSF4, CHP2, RPL18AP14, RPL29P19, RPL9P3, TIA1, RPL5P17, RPL5P34,
IGHD6-13, RPS3AP33, RPL21P134, CLDN14, ABHD17AP8, CYB5R4, HOXA3, RPL3P12, RPL12P8, FABP2, ELOCP8, SPEF2, EIF3EP1, RPS10P28, CD34, IGHD4OR15-4B, MS4A10, RPS3AP5, AIMP1, RPL17P33, CCDC42, DUSP19, RPL5, EEF1A1P11, IGHD5OR15-5B,
AKR1B15, SGK3, RPL5P22, IGFL4, IGHVII-67-1, IGHD5-18, IGHD4-23, RPL12P27, PPP2R3C, DPY19L2, ZNF385C, ANKRD20A19P, IGHD5-12, IGHD5OR15-5A, RPS3AP39, RPSAP12, CTBP2P6, EMID1, RPL7P32, ABO, IGHD6-25, NPM1P46, ALPK1, IGHD1-20, GADL1,
ARHGAP15, ASB17, IGHD6-19, IGHD4OR15-4A, TARBP1, NOG, CLDN15, SH3BGRL, RPL5P3, TSPY16P, APOL4, RPL7P6, SEZ6, HNRNPA1L3, RPS3AP41, RPL23AP35, IGHD2-21, YWHAEP2, LRRC75A, NSA2, NAP1L1P3, RPL7P4, IGHD1-14, RPS17P2, WEE1,
AP1AR, CRIP1P1, ARHGAP22, RPL21P129, GCSAML, HTN1, NMTRS-TGA3-1, CERKL, IGHD3OR15-3A, BMP2K, HOXA9, KRTAP12-3, FPGT-TNNI3K, RPL7, VN1R83P, RPL35P2, SOCS2, SPINK2, MCMDC2, RPS3AP49, NPM1P18, FAM30C, HMGB1, RPS17P5, RPS4XP6,
IGHD1-1, CNN2P3, RPS24P8, SLC7A9, RPL7P7, FAM30B, CCDC122, EPS15P1, CRYGD, NPR3, CAPS2, ATP10B, PKD1L2, RPL23AP97, ARGLU1, TAFA2, EEF1A1P14, GJD2, OR8J1, GUCY1A1, RPS3A, RPL21P33, ERG, EEF1A1P1, NPM1P8,
DYTN, SLC15A1, HHEX, IGHD1OR15-1B, ELOCP15, ADAM28, PGM5, RNF138, RPL5P5, KRTAP5-14P, ELMO1, RPS26P47, TMEM220, ABCB7, ZSCAN30, RPS3AP46, TRIM60P10Y, NRIP1, SPNS1, RPL7P27, LNPEP, TESPA1, KLC3, NPM1P48, LARP1BP1,
SI, USP9YP24, MALRD1, SERPINB1, TRIM22, ATP8B4, PPP1R8, RPSAP19, RPS3AP12, EEF1GP1, RNF8, ELOCP13, RPL18AP7, RPL13AP20, RPL7P44, GOT2P3, CAT, PABIR3, IGHD4-17, CARD8, IL6RP1, TRBD1, LUZP6, MAT2B, TRDD3
